Biphyllus lunatus: curated Gene Ontology annotations
Source: UniProt-GOA
Evidence codes: ISS sequence or structural similarity

cytoplasm (cellular component, GO:0005737)
- RpS21 (Small ribosomal subunit protein eS21): located in, ISS

rough endoplasmic reticulum (cellular component, GO:0005791)
- RpS21: located in, ISS
